AMPA selective glutamate receptor signaling pathway
Gallus gallus, Gene Ontology annotations

The series of molecular signals initiated by glutamate binding to an AMPA-selective glutamate receptor on the surface of the target cell, followed by the movement of ions through a channel in the receptor complex, and ending with the regulation of a downstream cellular process, e.g. transcription.

Identifier: GO:0098990
Parent terms: is a ionotropic glutamate receptor signaling pathway
Aspect: biological process
Evidence codes: IEA electronic annotation

Genes annotated directly (1):
- A0A8V0YDX3: involved in, IEA
